Gene list: Collagen biosynthesis
Species: Homo sapiens
Database: Harmonizome dataset CM4AI U2OS Cell Map Protein Localization Assemblies
Set type: biological term
Association: protein-biological term associations from integrated AP-MS interactions and IF imaging
Measurement: association by data aggregation

Genes (11):
COLGALT1 COL5A1 P4HA1 LOXL1 P3H4 COL11A1 COL1A1 COL4A2 COL8A1 MMP2 COL16A1
